# protein insertion into ER membrane (GO:0045048)

Organism: Homo sapiens
Source: miEAA, GO Annotations indirect mature

microRNAs (251):
hsa-let-7b-5p, hsa-miR-1-3p, hsa-miR-106a-5p, hsa-miR-106b-5p, hsa-miR-1185-5p, hsa-miR-1207-3p, hsa-miR-122-5p, hsa-miR-1226-3p, hsa-miR-1233-5p, hsa-miR-1249-5p, hsa-miR-1253, hsa-miR-1255b-2-3p, hsa-miR-125b-2-3p, hsa-miR-1265, hsa-miR-1273h-5p, hsa-miR-128-3p, hsa-miR-132-3p, hsa-miR-1324, hsa-miR-1343-5p, hsa-miR-137-3p, hsa-miR-138-5p, hsa-miR-141-3p, hsa-miR-1470, hsa-miR-149-3p, hsa-miR-155-5p,
hsa-miR-15a-5p, hsa-miR-15b-5p, hsa-miR-16-5p, hsa-miR-17-5p, hsa-miR-1827, hsa-miR-188-5p, hsa-miR-18a-5p, hsa-miR-18b-5p, hsa-miR-1913, hsa-miR-192-5p, hsa-miR-193b-3p, hsa-miR-194-3p, hsa-miR-195-5p, hsa-miR-196a-5p, hsa-miR-19a-3p, hsa-miR-19b-3p, hsa-miR-200a-3p, hsa-miR-203a-3p, hsa-miR-20a-5p, hsa-miR-20b-3p, hsa-miR-2110, hsa-miR-215-5p, hsa-miR-222-3p, hsa-miR-2276-5p, hsa-miR-2278,
hsa-miR-24-3p, hsa-miR-25-3p, hsa-miR-2681-5p, hsa-miR-26b-5p, hsa-miR-29a-3p, hsa-miR-29b-3p, hsa-miR-29c-3p, hsa-miR-3064-5p, hsa-miR-3065-3p, hsa-miR-30b-3p, hsa-miR-30c-1-3p, hsa-miR-30c-2-3p, hsa-miR-3120-3p, hsa-miR-3120-5p, hsa-miR-3137, hsa-miR-3150a-3p, hsa-miR-3163, hsa-miR-3166, hsa-miR-3175, hsa-miR-3192-5p, hsa-miR-32-5p, hsa-miR-324-3p, hsa-miR-335-5p, hsa-miR-33a-3p, hsa-miR-34a-3p,
hsa-miR-34a-5p, hsa-miR-34c-5p, hsa-miR-3605-5p, hsa-miR-3609, hsa-miR-3613-3p, hsa-miR-3617-3p, hsa-miR-363-3p, hsa-miR-363-5p, hsa-miR-3652, hsa-miR-3659, hsa-miR-3664-5p, hsa-miR-367-3p, hsa-miR-3679-5p, hsa-miR-3681-5p, hsa-miR-3689a-3p, hsa-miR-3689b-3p, hsa-miR-3689c, hsa-miR-371a-5p, hsa-miR-371b-5p, hsa-miR-372-5p, hsa-miR-373-5p, hsa-miR-376b-5p, hsa-miR-376c-5p, hsa-miR-383-3p, hsa-miR-3929,
hsa-miR-411-5p, hsa-miR-424-3p, hsa-miR-424-5p, hsa-miR-425-5p, hsa-miR-4251, hsa-miR-4258, hsa-miR-4271, hsa-miR-4299, hsa-miR-4428, hsa-miR-4430, hsa-miR-4436b-3p, hsa-miR-4454, hsa-miR-4468, hsa-miR-4478, hsa-miR-449a, hsa-miR-449b-5p, hsa-miR-4501, hsa-miR-4505, hsa-miR-4524a-5p, hsa-miR-4524b-3p, hsa-miR-4524b-5p, hsa-miR-4632-5p, hsa-miR-4649-3p, hsa-miR-4650-5p, hsa-miR-4651,
hsa-miR-4658, hsa-miR-4667-3p, hsa-miR-4698, hsa-miR-4707-5p, hsa-miR-4722-5p, hsa-miR-4725-3p, hsa-miR-4728-5p, hsa-miR-4731-3p, hsa-miR-4735-3p, hsa-miR-4764-5p, hsa-miR-4768-3p, hsa-miR-4780, hsa-miR-4801, hsa-miR-484, hsa-miR-485-5p, hsa-miR-491-5p, hsa-miR-497-5p, hsa-miR-500a-3p, hsa-miR-503-5p, hsa-miR-518a-5p, hsa-miR-5191, hsa-miR-5192, hsa-miR-5197-5p, hsa-miR-527, hsa-miR-539-5p,
hsa-miR-548ac, hsa-miR-548ae-3p, hsa-miR-548ah-3p, hsa-miR-548ah-5p, hsa-miR-548aj-3p, hsa-miR-548am-3p, hsa-miR-548aq-3p, hsa-miR-548az-5p, hsa-miR-548bb-3p, hsa-miR-548d-3p, hsa-miR-548h-3p, hsa-miR-548j-3p, hsa-miR-548n, hsa-miR-548t-5p, hsa-miR-548x-3p, hsa-miR-548z, hsa-miR-5586-3p, hsa-miR-5587-3p, hsa-miR-5591-3p, hsa-miR-5680, hsa-miR-5690, hsa-miR-574-5p, hsa-miR-576-3p, hsa-miR-577, hsa-miR-5787,
hsa-miR-589-5p, hsa-miR-6077, hsa-miR-608, hsa-miR-615-3p, hsa-miR-616-5p, hsa-miR-619-3p, hsa-miR-623, hsa-miR-642a-3p, hsa-miR-642b-3p, hsa-miR-646, hsa-miR-6501-3p, hsa-miR-6504-5p, hsa-miR-6515-5p, hsa-miR-660-5p, hsa-miR-665, hsa-miR-6729-3p, hsa-miR-6731-5p, hsa-miR-6732-5p, hsa-miR-6735-5p, hsa-miR-6745, hsa-miR-6752-5p, hsa-miR-6756-5p, hsa-miR-6763-3p, hsa-miR-6763-5p, hsa-miR-6766-5p,
hsa-miR-6769b-5p, hsa-miR-6770-5p, hsa-miR-6778-5p, hsa-miR-6779-5p, hsa-miR-6780a-5p, hsa-miR-6780b-3p, hsa-miR-6780b-5p, hsa-miR-6785-5p, hsa-miR-6788-5p, hsa-miR-6790-5p, hsa-miR-6797-5p, hsa-miR-6799-5p, hsa-miR-6804-5p, hsa-miR-6808-5p, hsa-miR-6825-5p, hsa-miR-6838-5p, hsa-miR-6842-3p, hsa-miR-6842-5p, hsa-miR-6849-5p, hsa-miR-6866-3p, hsa-miR-6878-5p, hsa-miR-6879-5p, hsa-miR-6880-5p, hsa-miR-6883-5p, hsa-miR-6884-5p,
hsa-miR-6888-3p, hsa-miR-6888-5p, hsa-miR-6893-5p, hsa-miR-7-5p, hsa-miR-7106-5p, hsa-miR-7108-3p, hsa-miR-7110-5p, hsa-miR-7160-5p, hsa-miR-7843-5p, hsa-miR-7847-3p, hsa-miR-7851-3p, hsa-miR-7977, hsa-miR-8066, hsa-miR-8085, hsa-miR-885-3p, hsa-miR-887-5p, hsa-miR-890, hsa-miR-892b, hsa-miR-922, hsa-miR-92a-2-5p, hsa-miR-92a-3p, hsa-miR-92b-3p, hsa-miR-93-5p, hsa-miR-939-5p, hsa-miR-940,
hsa-miR-98-5p
